# positive regulation of macrophage tolerance induction

Organism: Homo sapiens
Source: Gene Ontology annotations
Aspect: biological process
Evidence codes: IEA electronic annotation; ISS sequence or structural similarity

Any process that increases the frequency, rate, or extent of B cell tolerance induction.

Genes annotated directly (1):
- IRAK3 (interleukin 1 receptor associated kinase 3): involved in, IEA; ISS PMID:12150927

Identifier: GO:0010933
Parent terms: is a positive regulation of tolerance induction; is a regulation of macrophage tolerance induction
Regulates: positively regulates macrophage tolerance induction
